# Golgi organization

Organism: Bos taurus
Source: Gene Ontology annotations
Aspect: biological process
Evidence codes: IBA biological aspect of ancestor; IEA electronic annotation; ISS sequence or structural similarity

A process that is carried out at the cellular level which results in the assembly, arrangement of constituent parts, or disassembly of the Golgi apparatus.

Genes annotated directly (8):
- RAB30 (RAB30, member RAS oncogene family): involved in, ISS; IEA
- TMED9 (transmembrane emp24 protein transport domain containing 9): involved in, ISS; IBA; IEA
- HACE1 (HECT domain and ankyrin repeat containing E3 ubiquitin protein ligase 1): involved in, ISS; IBA
- STX17 (syntaxin 17): involved in, ISS; IEA
- COG2 (component of oligomeric golgi complex 2): involved in, IEA; IBA
- GOLPH3L (golgi phosphoprotein 3 like): involved in, ISS; IBA; IEA
- ARFGEF1 (ADP ribosylation factor guanine nucleotide exchange factor 1): involved in, IBA; IEA; ISS
- FAM174B (family with sequence similarity 174 member B): involved in, IEA; ISS

Genes annotated directly: involved in, IEA (25):
ARHGAP21, BLZF1, COG5, COG3, TRAPPC11, COG1, DYNC2H1, BAG5, RAB2A, GAK, MYO18A, FBXW8, GOLGA5, STX5, TRAPPC8, GORASP2, TMED2, COG8, HTT, ZW10, PRKD1, OBSL1, VPS13B, RAB1A, USP6NL

Genes annotated directly: involved in, IBA (16):
G5E666, COG7, HUWE1, TMED4, COG4, PI4K2B, GOLGA2, SURF4, ATP8B4, TMED3, TANGO2, ATP8B1, TMED6, E1BE23, TMED1, VMP1

Genes annotated directly: involved in, IBA; IEA (10):
- VPS51 (VPS51 subunit of GARP complex)
- TBC1D20 (TBC1 domain family member 20)
- PLEKHM2 (pleckstrin homology and RUN domain containing M2)
- ACBD3 (acyl-CoA binding domain containing 3)
- LOC516849 (phospholipid-transporting ATPase FetA)
- COG6 (component of oligomeric golgi complex 6)
- GORASP1 (golgi reassembly stacking protein 1)
- LYSMD3 (LysM domain containing 3)
- TMED10 (transmembrane p24 trafficking protein 10)
- LRRK2 (leucine rich repeat kinase 2)

Genes annotated directly: involved in, ISS (4):
- RAB8A (RAB8A, member RAS oncogene family)
- RAB6B (RAB6B, member RAS oncogene family)
- RAB1B (RAB1B, member RAS oncogene family)
- ARL1 (ADP ribosylation factor like GTPase 1)

Further genes annotated to more specific terms (14):
CDK1, FHDC1, GCC2, PRMT5, TMED5, TRIP11, USO1, VAMP4, VAMP7, VRK1, VTI1B, YIPF5, YIPF7, YWHAZ

Identifier: GO:0007030
Synonyms: Golgi apparatus organization; Golgi organisation
Parent terms: is a organelle organization; part of endomembrane system organization
Child terms with annotated genes: vesicle fusion with Golgi apparatus (5); Golgi inheritance (4); Golgi ribbon formation (8); Golgi disassembly (3); Golgi reassembly (1)
